# PKNOX1 (PBX/knotted 1 homeobox 1) (part 2 of 3)

Organism: Homo sapiens
Source: TFLink, small- and large-scale evidence

Targets, continued:
GPR180, GPR183, GPR19, GPR21, GPR3, GPR32, GPR35, GPR37, GPR39, GPR45, GPR55, GPR6, GPR62, GPR82, GPR85, GPRC5A, GPRC5B, GPRC5C, GPRIN2, GPS2, GPSM1, GPSM2, GPSM3, GPT2, GPX3,
GPX4, GRAMD1B, GRAMD1C, GRAMD2A, GRAMD2B, GRAP2, GRB10, GRB2, GRB7, GREB1, GREB1L, GREM2, GREP1, GRHL1, GRHL2, GRHL3, GRHPR, GRIN1, GRIN2C, GRINA, GRIP2, GRIPAP1, GRK3, GRK4, GRK5,
GRK6, GRM3, GRM4, GRM7, GRN, GRPEL1, GRPEL2, GRPR, GRWD1, GSDMA, GSDMB, GSDMC, GSDME, GSE1, GSK3A, GSK3B, GSKIP, GSPT1, GSR, GSTA4, GSTCD, GSTK1, GSTM2, GSTM3, GSTO2,
GSTP1, GSTT4, GSTZ1, GTF2A1, GTF2A2, GTF2E1, GTF2E2, GTF2F2, GTF2H1, GTF2H3, GTF2H4, GTF2I, GTF3A, GTF3C1, GTF3C2, GTF3C5, GTPBP1, GTPBP10, GTPBP2, GTPBP3, GTPBP4, GTPBP6, GTSF1, GUCA1A, GUCD1,
GUCY1B1, GUF1, GUK1, GUSB, GVQW3, GXYLT1, GXYLT2, GYPC, GYPE, GYS1, GZF1, GZMA, H1-0, H1-2, H1-3, H2AC11, H2AC18, H2AC20, H2AC25, H2AC4, H2AC6, H2AC7, H2AJ, H2AX, H2AZ1,
H2AZ2, H2BC11, H2BC13, H2BC15, H2BC17, H2BC21, H2BC3, H2BC4, H3-3A, H3C1, H4C1, H6PD, HABP4, HACD2, HACD3, HACL1, HACL2, HADH, HADHA, HADHB, HAGH, HAMP, HAND2, HAPSTR1, HARS2,
HAS3, HAT1, HAUS2, HAUS3, HAUS4, HAUS5, HAUS7, HAUS8, HAVCR1, HAVCR2, HAX1, HBA1, HBD, HBE1, HBEGF, HBG2, HBP1, HBQ1, HCAR3, HCCS, HCFC1, HCFC1R1, HCFC2, HCN3, HDAC1,
HDAC11, HDAC4, HDAC5, HDAC6, HDAC7, HDAC8, HDAC9, HDC, HDDC2, HDGF, HDGFL2, HDGFL3, HDHD2, HDHD5, HDIP1, HDLBP, HEATR1, HEATR4, HEATR5B, HEBP1, HEBP2, HECA, HECTD1, HECTD2, HECTD3,
HECTD4, HECW1, HECW2, HEG1, HELB, HELQ, HEMGN, HEMK1, HEMK2, HENMT1, HEPACAM2, HEPH, HERC1, HERC2, HERC3, HERC4, HERC5, HERC6, HERPUD1, HES1, HES4, HES6, HESX1, HEXB, HEXIM1,
HEXIM2, HEY1, HEY2, HFE, HFM1, HGH1, HGS, HHAT, HHATL, HHEX, HHIP, HIBADH, HIBCH, HIF1A, HIF3A, HIGD1A, HIGD2A, HILPDA, HINFP, HINT2, HINT3, HIP1, HIPK1, HIRA, HIRIP3,
HIVEP1, HIVEP2, HIVEP3, HJURP, HJV, HK1, HK2, HLA-A, HLA-DMA, HLA-DOB, HLA-DPA1, HLA-DPB1, HLA-DRA, HLA-DRB1, HLCS, HLTF, HM13, HMBOX1, HMBS, HMCES, HMG20A, HMG20B, HMGA1, HMGB1, HMGB2,
HMGB3, HMGCR, HMGCS1, HMGN1, HMGN2, HMGN3, HMGN4, HMGN5, HMMR, HMOX2, HMX1, HMX3, HNRNPA0, HNRNPA1, HNRNPA2B1, HNRNPA3, HNRNPAB, HNRNPC, HNRNPD, HNRNPDL, HNRNPF, HNRNPH2, HNRNPH3, HNRNPK, HNRNPL,
HNRNPLL, HNRNPM, HNRNPR, HNRNPU, HNRNPUL1, HNRNPUL2, HNRNPUL2-BSCL2, HOGA1, HOMER1, HOMER2, HOMEZ, HOOK1, HOOK2, HOXA1, HOXA13, HOXA2, HOXA3, HOXA5, HOXA6, HOXA7, HOXA9, HOXB13, HOXB2, HOXB3, HOXB4,
HOXB8, HOXB9, HOXC13, HOXC4, HOXC5, HOXC6, HOXC9, HOXD10, HOXD11, HOXD8, HP1BP3, HPCAL4, HPGD, HPN, HPS1, HPS3, HPS4, HPS5, HPX, HRAS, HRC, HRCT1, HROB, HS2ST1, HS3ST3A1,
HS3ST3B1, HSBP1, HSCB, HSD11B1L, HSD11B2, HSD17B10, HSD17B11, HSD17B12, HSD17B14, HSD17B4, HSD17B6, HSD17B7, HSD17B8, HSDL1, HSDL2, HSF1, HSF2, HSF4, HSH2D, HSP90AB1, HSP90B1, HSPA13, HSPA14, HSPA1A, HSPA1B,
HSPA1L, HSPA2, HSPA4, HSPA4L, HSPA5, HSPA8, HSPA9, HSPB2, HSPB2-C11orf52, HSPB6, HSPB9, HSPBAP1, HSPBP1, HSPD1, HSPE1, HSPE1-MOB4, HSPG2, HSPH1, HTATIP2, HTR3B, HTT, HUS1, HYAL3, HYCC1, HYCC2,
HYDIN, HYI, HYKK, HYLS1, HYOU1, HYPK, IAPP, IARS1, IARS2, IBA57, IBTK, ICA1, ICAM1, ICAM4, ICAM5, ICE1, ICE2, ICMT, ID1, ID2, ID3, IDE, IDH1, IDH3A, IDH3B,
IDI1, IDS, IER2, IER3, IER5, IER5L, IFI16, IFI27L1, IFI27L2, IFI30, IFI44L, IFI6, IFIH1, IFIT3, IFIT5, IFITM3, IFNAR2, IFNGR1, IFNLR1, IFRD1, IFT122, IFT140, IFT172, IFT20, IFT27,
IFT46, IFT52, IFT57, IFT70A, IFT74, IFT80, IGBP1, IGDCC4, IGF1, IGF1R, IGF2BP1, IGF2BP3, IGF2R, IGFBP1, IGFBP5, IGFLR1, IGFN1, IGHE, IGHMBP2, IGHV1-58, IGHV3-74, IGLL1, IGLV3-10, IGLV3-12, IGLV3-16,
IGLV3-27, IGLV3-32, IGLV4-69, IGLV5-45, IGSF9, IGSF9B, IK, IKBIP, IKBKB, IKBKG, IKZF3, IKZF4, IKZF5, IL10RA, IL11, IL11RA, IL15, IL15RA, IL17D, IL17RC, IL19, IL1A, IL1R1, IL2, IL21R,
IL22RA2, IL23R, IL26, IL2RB, IL31, IL34, IL4I1, IL4R, IL5, IL6ST, IL7, IL9R, ILDR2, ILF2, ILF3, ILK, ILKAP, ILRUN, IMMP1L, IMMT, IMP4, IMPA2, IMPACT, IMPDH2, IMPG1,
INAFM1, INAFM2, INAVA, INCENP, ING1, ING3, ING4, ING5, INHA, INHBA, INHBE, INIP, INKA2, INO80, INO80B, INO80B-WBP1, INO80C, INO80E, INPP1, INPP4A, INPP5A, INPP5B, INPP5E, INPP5F, INPP5K,
INPPL1, INSIG1, INSIG2, INSM1, INSR, INSRR, INSYN1, INTS1, INTS10, INTS12, INTS13, INTS14, INTS3, INTS4, INTS5, INTS6, INTS6L, INTS7, INTS9, INTU, INVS, IP6K1, IP6K2, IPMK, IPO11,
IPO13, IPO4, IPO7, IPO8, IPO9, IPPK, IQANK1, IQCB1, IQCF2, IQCK, IQCN, IQGAP1, IQGAP2, IQUB, IRAG2, IRAK1BP1, IREB2, IRF1, IRF2BP1, IRF3, IRF4, IRF6, IRF7, IRF8, IRF9,
IRGQ, IRS1, IRS2, IRS4, IRX2, IRX2-DT, IRX3, IRX5, ISCA1, ISCA2, ISCU, ISG15, ISG20, ISG20L2, ISL2, ISLR2, ISOC2, IST1, ISX, ISY1, ISYNA1, ITFG1, ITFG2, ITGA11, ITGA3,
ITGA5, ITGA7, ITGAE, ITGAL, ITGAM, ITGAV, ITGAX, ITGB1, ITGB1BP1, ITGB3BP, ITGB5, ITGB6, ITGB7, ITGB8, ITK, ITM2A, ITM2C, ITPA, ITPK1, ITPKC, ITPR1, ITPRIP, ITSN1, ITSN2, IVD,
IVL, IVNS1ABP, IWS1, IZUMO1, JADE2, JADE3, JAG2, JAGN1, JAK2, JAK3, JAKMIP1, JAML, JARID2, JAZF1, JCAD, JDP2, JKAMP, JMJD1C, JMJD4, JMJD6, JMJD8, JMY, JOSD1, JPH1, JPH2,
JPT1, JPT2, JRK, JRKL, JTB, JUN, JUNB, JUND, JUP, KANK3, KANSL1, KANSL1L, KANSL2, KANSL3, KANTR, KARS1, KASH5, KAT2A, KAT2B, KAT5, KAT6A, KAT6B, KAT7, KAT8, KATNAL1,
KATNAL2, KATNB1, KAZN, KBTBD2, KBTBD3, KBTBD4, KBTBD6, KBTBD8, KCNA6, KCNAB1, KCNAB2, KCNAB3, KCNB1, KCNC3, KCNG3, KCNH2, KCNH4, KCNH8, KCNJ11, KCNJ15, KCNJ5-AS1, KCNJ6, KCNJ8, KCNK1, KCNMB2,
KCNMB3, KCNMB4, KCNN3, KCNN4, KCNQ2, KCNQ4, KCNRG, KCTD10, KCTD11, KCTD14, KCTD15, KCTD16, KCTD19, KCTD2, KCTD20, KCTD21, KCTD5, KCTD6, KCTD7, KCTD8, KCTD9, KDM1A, KDM1B, KDM2A, KDM2B,
KDM3A, KDM4A, KDM4B, KDM4C, KDM4D, KDM5A, KDM5B, KDM5C, KDM6A, KDM6B, KDM7A, KDSR, KEAP1, KEL, KGD4, KHDC1, KHDC4, KHDRBS1, KHDRBS2, KHSRP, KIAA0040, KIAA0232, KIAA0319, KIAA0319L, KIAA0513,
KIAA0586, KIAA0825, KIAA0930, KIAA1143, KIAA1191, KIAA1217, KIAA1586, KIAA1671, KIAA2013, KICS2, KIDINS220, KIF11, KIF13B, KIF14, KIF16B, KIF18A, KIF18B, KIF1B, KIF20B, KIF21A, KIF22, KIF23, KIF25, KIF2C, KIF3B,
KIF3C, KIF7, KIF9, KIFAP3, KIFBP, KIFC1, KIFC2, KIFC3, KIN, KIRREL2, KISS1R, KIZ, KLC2, KLC3, KLC4, KLF1, KLF10, KLF11, KLF13, KLF14, KLF15, KLF3, KLF6, KLF7, KLF9,
KLHDC1, KLHDC10, KLHDC2, KLHDC3, KLHDC8B, KLHDC9, KLHL17, KLHL18, KLHL2, KLHL20, KLHL21, KLHL22, KLHL23, KLHL24, KLHL25, KLHL26, KLHL27, KLHL28, KLHL32, KLHL38, KLHL4, KLHL40, KLHL41, KLHL5, KLHL6,
KLHL8, KLK10, KLK11, KLK12, KLK13, KLK2, KLK6, KLK8, KLRD1, KLRG1, KLRG2, KMO, KMT2B, KMT2E, KMT5A, KMT5C, KNDC1, KNL1, KNOP1, KNSTRN, KNTC1, KPNA1, KPNA4, KPNA6, KPNB1,
KRABD2, KRABD3, KRABD5, KRAS, KRCC1, KREMEN1, KREMEN2, KRI1, KRR1, KRT10, KRT13, KRT14, KRT15, KRT17, KRT18, KRT19, KRT4, KRT5, KRT7, KRT78, KRT79, KRT8, KRT9, KRTAP10-1, KRTAP10-10,
KRTAP10-4, KRTAP10-5, KRTAP10-6, KRTAP19-1, KRTAP21-3, KRTAP25-1, KRTAP3-1, KRTAP3-2, KRTAP4-6, KRTAP5-10, KRTCAP3, KRTDAP, KSR1, KSR2, KTI12, KXD1, KYAT1, KYAT3, L1CAM, L2HGDH, L3HYPDH, L3MBTL1, L3MBTL2, LACTB, LAIR1,
LAMA3, LAMA4, LAMB1, LAMB3, LAMTOR1, LAMTOR2, LAMTOR3, LAMTOR4, LAMTOR5, LANCL1, LANCL2, LAP3, LAPTM4A, LAPTM4B, LAPTM5, LARGE1, LARP1, LARP1B, LARP4, LARP4B, LARP7, LARS1, LARS2, LAS1L, LASP1,
LATS1, LATS2, LBHD1, LBR, LBX2, LCA5, LCA5L, LCMT1, LCMT2, LCN15, LCN8, LCNL1, LCOR, LCORL, LCP1, LCTL, LDAF1, LDB1, LDHA, LDLR, LDLRAD1, LDLRAD4, LEAP2, LECT2, LEF1,
LEKR1, LEMD2, LEMD3, LENEP, LENG1, LENG8, LEPR, LEPROT, LETM2, LETMD1, LFNG, LGALS1, LGALS3, LGALS8, LGALS9, LGALS9C, LGALSL, LGI1, LGI3, LGI4, LGMN, LGR4, LGR5, LHFPL2, LHFPL5,
LHX2, LHX6, LHX8, LIAS, LIAT1, LIG1, LIG3, LILRB1, LILRB3, LIMA1, LIMD2, LIMK1, LIMK2, LIMS1, LIN28A, LIN28B, LIN37, LIN52, LIN54, LIN7B, LIN7C, LINC02694, LINC02898, LINC03040, LINS1,
LIPH, LIPT1, LIPT2, LITAF, LIX1, LIX1L, LLGL1, LLGL2, LLPH, LMAN1, LMAN1L, LMAN2, LMAN2L, LMBR1L, LMBRD1, LMBRD2, LMF2, LMLN, LMNA, LMNTD2, LMO2, LMO4, LMO7, LMOD1, LMTK2,
LMTK3, LNP1, LNPEP, LNPK, LNX1, LNX2, LOC112694756, LOC114841037, LOC400499, LOC402624, LOC730098, LONP1, LONP2, LOXL4, LPCAT2, LPIN2, LPIN3, LPXN, LRATD1, LRCH3, LRCH4, LRIF1, LRIG1, LRIG2, LRIG3,
LRMDA, LRP1, LRP10, LRP12, LRP2BP, LRP3, LRP4, LRP6, LRP8, LRR1, LRRC14B, LRRC17, LRRC20, LRRC23, LRRC27, LRRC28, LRRC31, LRRC3C, LRRC41, LRRC45, LRRC47, LRRC56, LRRC58, LRRC61, LRRC63,
LRRC7, LRRC74B, LRRC75B, LRRC8A, LRRC8B, LRRCC1, LRRFIP1, LRRFIP2, LRRIQ1, LRRN3, LRRN4, LRRTM3, LRSAM1, LRTOMT, LRWD1, LSM1, LSM10, LSM11, LSM12, LSM14A, LSM14B, LSM2, LSM3, LSM4, LSM5,
LSMEM1, LSR, LST1, LTA4H, LTAP1, LTB4R, LTBP3, LTBP4, LTBR, LTK, LTN1, LTO1, LUC7L2, LUZP1, LY6E, LY86, LYAR, LYN, LYPD3, LYPD6, LYPD6B, LYPLA2, LYPLAL1, LYRM7, LYRM9,
LYSET, LYSMD1, LYSMD2, LYSMD3, LYSMD4, LYST, LYVE1, LYZL4, LZIC, LZTFL1, LZTS1, LZTS2, M1AP, M6PR, MAB21L4, MACC1, MACF1, MACIR, MACO1, MACROD2, MAD1L1, MAD2L1BP, MADD, MAEA, MAF,
MAF1, MAFA, MAFB, MAFK, MAG, MAGEA12, MAGEB2, MAGEC1, MAGED2, MAGEH1, MAGI1, MAGI3, MAGIX, MAGOH, MAGT1, MAIP1, MAK, MAK16, MALL, MALSU1, MAMDC4, MAML1, MAML3, MAMLD1, MAMSTR,
MAN1A1, MAN1A2, MAN1B1, MAN1C1, MAN2A1, MAN2A2, MAN2B1, MAN2B2, MANBAL, MANF, MAP1A, MAP1LC3B, MAP1LC3B2, MAP1S, MAP2, MAP2K1, MAP2K2, MAP2K3, MAP2K4, MAP2K6, MAP2K7, MAP3K11, MAP3K12, MAP3K13, MAP3K14,
MAP3K2, MAP3K21, MAP3K3, MAP3K4, MAP3K7, MAP3K7CL, MAP3K9, MAP4, MAP4K1, MAP4K2, MAP4K3, MAP7D1, MAP7D3, MAPDA, MAPK1, MAPK10, MAPK13, MAPK14, MAPK1IP1L, MAPK6, MAPK7, MAPK8, MAPK8IP3, MAPK9, MAPKAP1,
MAPKAPK3, MAPKBP1, MAPRE2, MAPRE3, MARCHF10, MARCHF2, MARCHF3, MARCHF4, MARCHF5, MARCHF6, MARCHF7, MARCHF8, MARCHF9, MARCO, MARF1, MARK2, MARK3, MASP1, MAST2, MAST3, MAST4, MASTL, MAT2B, MATCAP1, MATN2,
MATN4, MATR3, MAU2, MAX, MAZ, MB, MBD1, MBD3, MBD3L1, MBD4, MBD5, MBD6, MBIP, MBLAC1, MBLAC2, MBNL1, MBNL2, MBOAT1, MBOAT2, MBOAT7, MBP, MBTPS1, MBTPS2, MC3R, MC5R,
MCAM, MCAT, MCC, MCCC1, MCCC2, MCCD1, MCEE, MCEMP1, MCF2L, MCF2L2, MCFD2, MCM10, MCM3, MCM3AP, MCM5, MCM7, MCM8, MCM9, MCMBP, MCPH1, MCRIP1, MCRIP2, MCRS1, MCTS1, MCU,
MCUR1, MDC1, MDFI, MDH1, MDH2, MDK, MDM2, MDM4, MDN1, MDP1, ME1, ME2, MEA1, MEAF6, MEAK7, MECOM, MECP2, MECR, MED1, MED10, MED11, MED13L, MED14, MED15, MED16,
MED18, MED19, MED20, MED21, MED23, MED24, MED25, MED26, MED27, MED29, MED30, MED31, MED4, MED7, MED8, MEF2A, MEF2B, MEF2C, MEF2D, MEGF6, MEGF8, MEGF9, MEI1, MEIOB, MEIOC,
MEIS1, MEIS2, MEIS3, MELTF, MEMO1, MEOX1, MEPCE, MERTK, MESD, MESP1, MESP2, METAP1, METAP2, METTL13, METTL14, METTL15, METTL17, METTL23, METTL25B, METTL26, METTL2A, METTL2B, METTL3, METTL4, METTL6,
METTL8, METTL9, MEX3A, MEX3B, MEX3C, MFAP3, MFAP3L, MFGE8, MFN1, MFN2, MFSD1, MFSD11, MFSD12, MFSD6, MFSD8, MGAT1, MGAT2, MGAT3, MGAT4A, MGAT4C, MGAT5, MGAT5B, MGME1, MGP, MGRN1,
MGST2, MIA, MIA-RAB4B, MIA3, MIB1, MIB2, MICAL2, MICAL3, MICALL1, MICALL2, MICB, MICOS10, MICOS10-NBL1, MICOS13, MICU1, MICU3, MID1, MIDN, MIEF2, MIER1, MIGA1, MIGA2, MIIP, MIMS1, MINAR1,
MINDY1, MINDY2, MINDY3, MINK1, MIOS, MIPOL1, MIR9-1HG, MIS12, MIS18A, MIS18BP1, MISO1, MITD1, MITF, MIX23, MKKS, MKLN1, MKNK1, MKRN1, MKRN2, MKRN2OS, MKRN3, MKS1, MLC1, MLEC, MLF1,
MLF2, MLH1, MLLT1, MLLT11, MLLT3, MLLT6, MLX, MLXIP, MMAB, MMADHC, MMD, MME, MMEL1, MMP11, MMP15, MMP19, MMP24OS, MMP26, MMS19, MMS22L, MMUT, MN1, MNAT1, MNDA, MNMIP1,
MNT, MNX1, MOB1A, MOB3B, MOB4, MOCS3, MOGAT3, MOGS, MOK, MON1A, MON1B, MON2, MORC2, MORC3, MORC4, MORF4L1, MORF4L2, MORN1, MORN2, MORN3, MOS, MOSMO, MOSPD2, MOSPD3, MOV10,
MOV10L1, MPC1, MPC2, MPDU1, MPDZ, MPG, MPHOSPH10, MPHOSPH8, MPHOSPH9, MPIG6B, MPLKIP, MPND, MPP1, MPP2, MPP7, MPPE1, MPPED2, MPRIP, MPV17, MPV17L2, MPZ, MPZL1, MPZL3, MR1, MRC2,
MRE11, MREG, MRFAP1, MRFAP1L1, MRGPRG, MRM2, MRM3, MROH1, MROH8, MRPL1, MRPL11, MRPL13, MRPL15, MRPL16, MRPL17, MRPL18, MRPL19, MRPL2, MRPL20, MRPL21, MRPL24, MRPL27, MRPL28, MRPL3, MRPL30,
MRPL32, MRPL33, MRPL34, MRPL36, MRPL37, MRPL38, MRPL4, MRPL40, MRPL41, MRPL43, MRPL44, MRPL46, MRPL47, MRPL49, MRPL50, MRPL51, MRPL52, MRPL53, MRPL54, MRPL55, MRPL9, MRPS10, MRPS11, MRPS12, MRPS15,
MRPS16, MRPS18A, MRPS18B, MRPS18C, MRPS21, MRPS22, MRPS23, MRPS25, MRPS26, MRPS27, MRPS28, MRPS30, MRPS31, MRPS34, MRPS7, MRPS9, MRRF, MRTFA, MS4A1, MS4A2, MSANTD1, MSANTD3, MSANTD4, MSC, MSH2,
MSH3, MSH5, MSH6, MSI1, MSI2, MSL2, MSL3, MSLN, MSLNL, MSMO1, MSMP, MSRB1, MSTO1, MSX2, MT1F, MTA2, MTA3, MTARC1, MTARC2, MTBP, MTCH2, MTCL2, MTCP1, MTDH, MTERF1,
MTERF2, MTERF4, MTF1, MTF2, MTFP1, MTFR1, MTFR1L, MTFR2, MTG2, MTHFD1, MTHFD2, MTHFR, MTHFS, MTIF2, MTIF3, MTMR11, MTMR12, MTMR14, MTMR4, MTMR9, MTNAP1, MTO1, MTOR, MTPAP, MTPN,
MTR, MTRES1, MTREX, MTRF1, MTRF1L, MTRFR, MTRR, MTSS1, MTTP, MTUS1, MTX1, MUC1, MUC20, MUL1, MUS81, MUTYH, MVB12A, MVD, MVK, MVP, MXD1, MXD3, MXD4, MXI1, MYADM,
MYBPC1, MYBPHL, MYC, MYCBP, MYCBP2, MYCBPAP, MYCL, MYD88, MYG1, MYH10, MYH11, MYH14, MYH2, MYH7, MYH9, MYL11, MYL12A, MYL3, MYL4, MYL6, MYL6B, MYLIP, MYLK, MYLK3, MYNN,
MYO15A, MYO15B, MYO18A, MYO18B, MYO19, MYO1B, MYO1C, MYO1D, MYO1F, MYO1H, MYO5B, MYO7A, MYO9A, MYO9B, MYOCD, MYOM2, MYORG, MYOT, MYRF, MYSM1, MZB1, MZF1, MZT1, MZT2A, N4BP2L1,
N4BP2L2, NAA10, NAA15, NAA20, NAA25, NAA30, NAA35, NAA38, NAA50, NAA80, NAAA, NAALADL1, NAB2, NABP1, NABP2, NACA, NACAD, NACC1, NADK, NADSYN1, NAE1, NAF1, NAGA, NAGK, NAGS,
NAIF1, NAMPT, NANOGNB, NANS, NAP1L1, NAP1L2, NAP1L3, NAP1L4, NAP1L5, NAP1L6P, NAPA, NAPEPLD, NAPSA, NARF, NARS1, NARS2, NASP, NAT10, NAT14, NAT16, NAT8, NAT9, NAV1, NAV2, NAXD,
NAXE, NBAS, NBEAL1, NBEAL2, NBL1, NBN, NBPF1, NBPF11, NBPF12, NBR1, NCALD, NCAM1, NCAPD2, NCAPD3, NCAPG, NCAPG2, NCAPH, NCAPH2, NCBP1, NCDN, NCEH1, NCF2, NCK1, NCK2, NCKAP1,
NCKAP1L, NCLN, NCOA1, NCOA2, NCOA4, NCOA5, NCOA6, NCOA7, NCOR2, NCR1, NCS1, NCSTN, NDC1, NDC80, NDE1, NDEL1, NDFIP2, NDP, NDRG1, NDRG2, NDRG4, NDST4, NDUFA11, NDUFA12, NDUFA13,
NDUFA2, NDUFA5, NDUFA6, NDUFA9, NDUFAB1, NDUFAF2, NDUFAF4, NDUFAF5, NDUFAF6, NDUFAF8, NDUFB1, NDUFB11, NDUFB2, NDUFB3, NDUFB4, NDUFB5, NDUFB7, NDUFB8, NDUFB9, NDUFC1, NDUFC2, NDUFC2-KCTD14, NDUFS1, NDUFS2, NDUFS3,
NDUFS4, NDUFS5, NDUFS6, NDUFS7, NDUFS8, NDUFV1, NDUFV2, NDUFV3, NEB, NEBL, NECAB2, NECAB3, NECAP1, NECAP2, NECTIN1, NECTIN2, NEDD1, NEDD4L, NEDD8, NEDD8-MDP1, NEDD9, NEK2, NEK5, NEK6, NEK7,
NEK8, NEK9, NELFA, NELFB, NELFE, NEMF, NEMP1, NEMP2, NENF, NES, NET1, NETO2, NEU1, NEURL3, NEURL4, NEUROD4, NEUROG1, NF1, NF2, NFAT5, NFATC2IP, NFATC3, NFATC4, NFE2, NFE2L1,
NFE2L2, NFE2L3, NFIA, NFIX, NFKB2, NFKBIB, NFKBID, NFKBIE, NFKBIL1, NFKBIZ, NFS1, NFX1, NFXL1, NFYA, NFYB, NFYC, NGDN, NGEF, NGLY1, NGRN, NHEJ1, NHERF1, NHLRC2, NHP2, NHSL1,
NIBAN1, NIBAN2, NICN1, NIF3L1, NIFK, NINL, NIP7, NIPAL3, NIPBL, NIPSNAP3A, NISCH, NKAIN1, NKAIN4, NKAP, NKAPD1, NKG7, NKIRAS2, NKRF, NKTR, NKX2-1, NKX2-5, NKX3-2, NKX6-1, NLGN2, NLK,
NLN, NLRC5, NLRP11, NLRP12, NLRP4, NLRP6, NLRX1, NMD3, NME1, NME2, NME3, NME5, NME7, NME9, NMNAT1, NMNAT2, NMNAT3, NMRAL1, NMRK1, NMT1, NMT2, NMU, NMUR1, NNMT, NNT,
NOA1, NOAZFP, NOC2L, NOC3L, NOC4L, NOCT, NOD1, NOD2, NOL10, NOL11, NOL12, NOL3, NOL4, NOL6, NOL8, NOLC1, NOMO2, NOMO3, NONO, NOP10, NOP14, NOP16, NOP53, NOP58, NOP9,
NOPCHAP1, NOS1AP, NOS2, NOS3, NOSIP, NOSTRIN, NOTCH4, NOVA1, NOX5, NOXA1, NPAS1, NPAS2, NPAT, NPC1L1, NPDC1, NPHP1, NPHP4, NPHS1, NPIPB8, NPLOC4, NPM1, NPNT, NPR1, NPTN, NPW,
NQO1, NQO2, NR1D1, NR1H2, NR1H3, NR1I2, NR2C2, NR2F1, NR2F6, NR3C1, NR3C2, NR4A2, NR4A3, NR6A1, NRBF2, NRBP1, NRBP2, NRDC, NRDE2, NRG2, NRG4, NRGN, NRIP1, NRL, NRM,
NRP1, NRP2, NRSN1, NRSN2, NRXN1, NRXN2, NRXN3, NSA2, NSD1, NSD2, NSD3, NSDHL, NSG2, NSL1, NSMAF, NSMCE1, NSMCE2, NSMF, NSRP1, NSUN4, NSUN6, NT5DC1, NT5DC2, NT5DC3, NT5M,
NTAN1, NTAQ1, NTM, NTMT1, NTRK1, NUB1, NUBP1, NUBP2, NUBPL, NUCB2, NUCKS1, NUCLEOLIN, NUDC, NUDCD1, NUDCD2, NUDCD3, NUDT1, NUDT10, NUDT15, NUDT16, NUDT16L1, NUDT17, NUDT18, NUDT19, NUDT2,
NUDT21, NUDT3, NUDT5, NUDT9, NUF2, NUFIP1, NUFIP2, NUMA1, NUMB, NUMBL, NUP107, NUP133, NUP153, NUP155, NUP160, NUP210, NUP210L, NUP214, NUP42, NUP43, NUP50, NUP54, NUP58, NUP62, NUP62CL,
NUP85, NUP88, NUP93, NUP98, NUS1, NUSAP1, NUTM1, NXF1, NXN, NXPE3, NXPH4, NXT1, NYAP1, OARD1, OAS1, OASL, OAT, OAZ2, OAZ3, OBSL1, OCA2, OCEL1, OCIAD1, OCIAD2, ODAD1,
ODAD3, ODAD4, ODAPH, ODF2, ODF4, ODR4, OFCC1, OGA, OGDH, OGDHL, OGFOD1, OGFOD2, OGFRL1, OGG1, OGN, OGT, OIP5, OLR1, OMA1, OMP, ONECUT2, OPA1, OPN3, OPRL1, OPTN,
OR10D3, OR1N2, OR2AT4, OR2B11, OR2H1, OR2V2, OR51B5, OR51Q1, OR52B6, OR6A2, ORAI1, ORAI3, ORC1, ORC2, ORC3, ORC4, ORC5, ORC6, ORMDL1, ORMDL2, ORMDL3, OS9, OSBP, OSBP2, OSBPL10,
OSBPL11, OSBPL1A, OSBPL2, OSBPL3, OSBPL5, OSBPL7, OSBPL9, OSCAR, OSER1, OSGEP, OSGIN1, OSGIN2, OSTC, OSTF1, OSTN, OTOG, OTOP2, OTUB2, OTUD3, OTUD4, OTUD5, OTUD6B, OTUD7B, OTULIN, OTULINL,
OTX1, OTX2, OVCA2, OVCH2, OVOL1, OVOL2, OXLD1, OXNAD1, OXR1, OXSM, OXSR1, P2RX1, P2RX6, P2RX7, P2RY1, P2RY10, P2RY11, P2RY12, P2RY6, P3H1, P4HA2, P4HB, PA2G4, PAAT, PABIR1,
PABIR2, PABIR3, PABPC1, PABPC4, PABPN1, PACC1, PACRGL, PACSIN1, PACSIN2, PADI2, PAF1, PAFAH1B1, PAFAH1B2, PAFAH2, PAG1, PAGE5, PAGR1, PAICS, PAIP2, PAIP2B, PAK1, PAK1IP1, PAK2, PAK4, PAK6,
PALB2, PALD1, PALLD, PALM3, PALMD, PALS2, PAM, PANK2, PANK3, PANK4, PANO1, PANX1, PANX2, PAPOLA, PAPOLG, PAPPA, PAQR7, PAQR8, PAQR9, PARD3, PARD6A, PARD6B, PARD6G, PARG, PARK7,
PARL, PARN, PARP1, PARP10, PARP11, PARP15, PARP2, PARP3, PARP4, PARP6, PARP9, PARS2, PARVB, PARVG, PASK, PATL1, PATL2, PATZ1, PAX2, PAX6, PAX9, PAXBP1, PAXX, PBDC1, PBK,
PBLD, PBRM1, PBX1, PBX2, PBX3, PBX4, PBXIP1, PC, PCBD1, PCBD2, PCBP1, PCBP2, PCBP3, PCCB, PCDH1, PCDH10, PCDH12, PCDH18, PCDH9, PCDHA1, PCDHGC3, PCED1A, PCED1B, PCF11, PCGF1,
PCGF2, PCGF3, PCGF5, PCID2, PCIF1, PCK1, PCK2, PCLAF, PCM1, PCMT1, PCMTD1, PCNA, PCNP, PCNT, PCNX3, PCNX4, PCP4L1, PCSK4, PCSK5, PCSK6, PCTP, PCYOX1, PCYOX1L, PCYT1A, PCYT2,
PDCD1, PDCD10, PDCD11, PDCD2, PDCD4, PDCD6, PDCD6IP, PDCD7, PDCL, PDCL3, PDE11A, PDE12, PDE1B, PDE2A, PDE4A, PDE4C, PDE4D, PDE6D, PDE7A, PDE7B, PDE8A, PDF, PDGFRB, PDHB, PDIA2,
PDIA3, PDIA4, PDIA6, PDK1, PDK2, PDK4, PDLIM5, PDLIM7, PDP1, PDP2, PDPK1, PDS5A, PDS5B, PDSS1, PDSS2, PDXDC1, PDXK, PDXP, PDZD2, PDZD7, PDZD8, PDZK1IP1, PDZRN3, PEAK1, PEAK3,
PEAR1, PEBP1, PECR, PEF1, PELI2, PELI3, PER1, PER2, PER3, PERM1, PES1, PET100, PEX1, PEX11A, PEX11B, PEX11G, PEX12, PEX13, PEX16, PEX19, PEX2, PEX3, PEX5L, PEX6, PF4,
PFDN1, PFDN2, PFDN6, PFKFB1, PFKFB2, PFKFB3, PFKFB4, PFKM, PFN1, PFN4, PGAM2, PGAP2, PGAP4, PGAP6, PGBD2, PGBD4, PGD, PGK1, PGK2, PGLYRP2, PGM2, PGP, PGPEP1, PGPEP1L, PGR,
PGRMC2, PGS1, PHACTR2, PHACTR4, PHAF1, PHAX, PHB2, PHC1, PHC3, PHETA1, PHF1, PHF11, PHF12, PHF13, PHF14, PHF20, PHF20L1, PHF21A, PHF21B, PHF23, PHF3, PHF5A, PHF6, PHF7, PHF8,
PHGDH, PHIP, PHKA2, PHKB, PHKG2, PHLDA1, PHLDA2, PHLDA3, PHLDB3, PHLPP1, PHLPP2, PHOSPHO1, PHOSPHO2, PHPT1, PHRF1, PHTF1, PHTF2, PHYHIP, PI16, PI4K2A, PI4K2B, PI4KA, PI4KB, PIAS1, PIAS4,
PIBF1, PICALM, PICK1, PIDD1, PIERCE2, PIEZO1, PIEZO2, PIF1, PIGA, PIGBOS1, PIGC, PIGF, PIGG, PIGH, PIGK, PIGM, PIGN, PIGO, PIGP, PIGQ, PIGS, PIGT, PIGV, PIGW, PIGX,
PIGZ, PIH1D1, PIH1D2, PIK3AP1, PIK3C2A, PIK3C2B, PIK3C3, PIK3CA, PIK3CG, PIK3IP1, PIK3R1, PIK3R2, PIK3R3, PIK3R4, PIM1, PIM2, PIMREG, PIN1, PINX1, PIP4P1, PIP4P2, PIP5K1A, PIP5K1C, PIP5KL1, PIPOX,
PIR, PISD, PITHD1, PITPNA, PITPNM1, PITPNM2, PITRM1, PITX1, PITX2, PITX3, PIWIL2, PJA1, PJA2, PJVK, PKD1, PKD1L2, PKD2L2, PKDCC, PKHD1L1, PKIB, PKM, PKMYT1, PKN1, PKN2, PKNOX1,
PKNOX2, PKP3, PLA1A, PLA2G12A, PLA2G15, PLA2G2A, PLA2G4B, PLA2G4C, PLA2G4F, PLA2G6, PLA2R1, PLAA, PLAAT3, PLAG1, PLAGL1, PLAU, PLAUR, PLBD2, PLCB2, PLCD4, PLCG1, PLCG2, PLCL1, PLCXD1, PLCXD2,
PLD1, PLD3, PLD6, PLEC, PLEK2, PLEKHA1, PLEKHA2, PLEKHA3, PLEKHA4, PLEKHA5, PLEKHA8, PLEKHB1, PLEKHB2, PLEKHD1, PLEKHG2, PLEKHG3, PLEKHG5, PLEKHH1, PLEKHH2, PLEKHH3, PLEKHJ1, PLEKHM1, PLEKHM3, PLEKHO1, PLGRKT,
PLIN3, PLK1, PLK3, PLK4, PLN, PLP1, PLPBP, PLPP1, PLPP6, PLPPR2, PLRG1, PLS3, PLSCR2, PLSCR3, PLTP, PLXNB3, PLXND1, PM20D1, PMAIP1, PMCH, PMEL, PMEPA1, PMF1, PMIS2, PML,
PMM1, PMM2, PMPCB, PMS1, PMS2, PMVK, PNCK, PNISR, PNKD, PNKP, PNMT, PNN, PNO1, PNPLA2, PNPLA4, PNPLA6, PNPLA7, PNPLA8, PNPO, PNRC1, PNRC2, POC1B, POC1B-GALNT4, POC5, PODXL2,
POFUT4, POGK, POGLUT3, POGZ, POLA1, POLA2, POLD1, POLD2, POLD3, POLD4, POLDIP2, POLDIP3, POLE, POLE2, POLE3, POLG2, POLH, POLI, POLK, POLL, POLM, POLN, POLR1B, POLR1C, POLR1D,
POLR1E, POLR1F, POLR1G, POLR2A, POLR2C, POLR2D, POLR2E, POLR2F, POLR2G, POLR2H, POLR2I, POLR2K, POLR2L, POLR2M, POLR3A, POLR3B, POLR3C, POLR3D, POLR3E, POLR3F, POLR3GL, POLR3K, POLRMT, POM121L2, POMP,
POMT2, PON3, POP1, POP4, POP5, POP7, POPDC3, POR, POT1, POU2AF1, POU2F1, POU2F2, POU3F1, POU3F2, POU3F3, POU4F1, POU5F1, POU6F2, PP2D1, PPA1, PPA2, PPAN, PPARA, PPARD, PPARGC1A,
PPAT, PPCDC, PPDPF, PPFIA3, PPFIBP1, PPFIBP2, PPIA, PPID, PPIE, PPIF, PPIG, PPIH, PPIL1, PPIL2, PPIL3, PPIL4, PPIP5K2, PPM1B, PPM1D, PPM1G, PPM1J, PPM1K, PPM1L, PPM1M, PPM1N,
PPME1, PPOX, PPP1CA, PPP1CB, PPP1CC, PPP1R10, PPP1R11, PPP1R12A, PPP1R12B, PPP1R12C, PPP1R14B, PPP1R14D, PPP1R15A, PPP1R15B, PPP1R16A, PPP1R16B, PPP1R17, PPP1R18, PPP1R1B, PPP1R21, PPP1R27, PPP1R35, PPP1R37, PPP1R3B, PPP1R3D,
PPP1R3E, PPP1R3F, PPP1R42, PPP1R7, PPP1R8, PPP1R9B, PPP2CA, PPP2CB, PPP2R1A, PPP2R1B, PPP2R2D, PPP2R3B, PPP2R3C, PPP2R5A, PPP2R5B, PPP2R5C, PPP2R5E, PPP3CA, PPP3R1, PPP4R1, PPP4R2, PPP4R3A, PPP4R3B, PPP4R4, PPP5D1P,
PPP6C, PPP6R1, PPP6R2, PPP6R3, PPT1, PPT2, PPTC7, PPWD1, PQBP1, PRADC1, PRAME, PRC1, PRCC, PRCD, PRCP, PRDM10, PRDM11, PRDM2, PRDM8, PRDM9, PRDX1, PRDX2, PRDX4, PRDX5, PRDX6,
PRELID3A, PREP, PREPL, PRF1, PRH1, PRICKLE2, PRICKLE3, PRICKLE4, PRIM1, PRIM2, PRKAA1, PRKAB1, PRKACA, PRKAG1, PRKAG2, PRKAR1A, PRKAR2B, PRKCB, PRKCD, PRKCE, PRKCH, PRKCI, PRKCSH, PRKCZ, PRKD1,
PRKD2, PRKD3, PRKG2, PRKN, PRKRA, PRMT1, PRMT2, PRMT2IP, PRMT5, PRMT7, PRMT9, PRNP, PROC, PROCA1, PROKR1, PRORP, PROSER3, PROX1, PROX2, PRP4K, PRPF18, PRPF19, PRPF3, PRPF31, PRPF38A,
PRPF38B, PRPF4, PRPF40A, PRPF40B, PRPF6, PRPF8, PRPH, PRPS1, PRPSAP1, PRPSAP2, PRR11, PRR13, PRR14, PRR14L, PRR19, PRR3, PRR4, PRR7, PRR9, PRRC2A, PRRC2B, PRRC2C, PRRG2, PRRT1, PRRT2,
PRRT4, PRSS16, PRUNE1, PRXL2B, PSAP, PSAPL1, PSCA, PSD, PSEN1, PSEN2, PSENEN, PSIP1, PSKH1, PSKH2, PSMA2, PSMA3, PSMA5, PSMA6, PSMA7, PSMB1, PSMB10, PSMB3, PSMB4, PSMB5, PSMB6,
PSMB7, PSMB9, PSMC1, PSMC2, PSMC3, PSMC3IP, PSMC4, PSMC5, PSMC6, PSMD10, PSMD11, PSMD12, PSMD13, PSMD14, PSMD4, PSMD5, PSMD7, PSMD8, PSMD9, PSME2, PSME3, PSME3IP1, PSMF1, PSMG1, PSMG2,
PSMG3, PSMG4, PSORS1C1, PSPH, PSTK, PTAFR, PTBP1, PTBP3, PTCD1, PTCD2, PTCD3, PTCH1, PTCH2, PTDSS2, PTEN, PTER, PTGDR2, PTGER1, PTGER3, PTGES3, PTGES3L, PTGIR, PTGR3, PTH1R, PTH2,
PTHLH, PTK2, PTK2B, PTK6, PTMA, PTMS, PTOV1, PTP4A1, PTP4A2, PTPA, PTPN1, PTPN11, PTPN12, PTPN13, PTPN14, PTPN2, PTPN23, PTPN4, PTPN6, PTPN7, PTPN9, PTPRB, PTPRE, PTPRF, PTPRH,
PTPRJ, PTRH1, PTRH2, PTTG1, PTTG1IP, PUF60, PUM2, PURA, PURB, PURG, PUS1, PUS7L, PUSL1, PWP1, PWWP2A, PWWP3A, PXMP2, PXMP4, PXN, PXT1, PXYLP1, PYCR2, PYCR3, PYGB, PYGM,
PYGO2, PYHIN1, PYM1, PYY, QARS1, QNG1, QPCTL, QPRT, QRFP, QRICH1, QTGAL, QTMAN, QTRT2, R3HCC1, R3HDM1, R3HDM2, R3HDM4, RAB10, RAB11A, RAB11B, RAB11FIP1, RAB11FIP3, RAB14, RAB18, RAB19,
RAB1A, RAB27A, RAB27B, RAB28, RAB2A, RAB2B, RAB30, RAB31, RAB33B, RAB34, RAB35, RAB36, RAB37, RAB39A, RAB39B, RAB3A, RAB3B, RAB3D, RAB3GAP1, RAB3GAP2, RAB3IL1, RAB40B, RAB40C, RAB42, RAB43,
RAB4B, RAB5A, RAB5B, RAB5C, RAB5IF, RAB6A, RAB7A, RAB7B, RAB8A, RAB8B, RABAC1, RABEP1, RABEP2, RABGAP1, RABGAP1L, RABGEF1, RABGGTA, RABGGTB, RABIF, RABL2B, RABL3, RAC1, RAC2, RACGAP1, RACK1,
RAD1, RAD18, RAD21, RAD21L1, RAD23A, RAD23B, RAD50, RAD51AP1, RAD51AP2, RAD51C, RAD52, RAD54B, RAD54L, RAD9B, RADX, RAET1G, RAF1, RAI14, RALA, RALB, RALBP1, RALGAPA1, RALGAPA2, RALGAPB, RALGDS,
RALGPS1, RALGPS2, RALY, RALYL, RAMAC, RAMP1, RAMP2, RAN, RANBP1, RANBP2, RANBP3, RANGAP1, RANGRF, RAP1B, RAP1GAP2, RAP2A, RAP2B, RAPGEF1, RAPGEF2, RAPGEF3, RAPGEF4, RAPGEF6, RAPH1, RARA, RARB,
RARRES2, RARS1, RARS2, RASA1, RASA4, RASAL1, RASAL2, RASAL3, RASGEF1B, RASGRF1, RASGRP3, RASGRP4, RASIP1, RASL10B, RASSF1, RASSF2, RASSF4, RASSF5, RASSF6, RASSF7, RAVER1, RAX2, RBBP4, RBBP6, RBBP7,
RBCK1, RBFA, RBFOX2, RBIS, RBKS, RBL1, RBL2, RBM10, RBM14, RBM15, RBM18, RBM22, RBM23, RBM25, RBM27, RBM3, RBM34, RBM39, RBM4, RBM41, RBM42, RBM45, RBM46, RBM47, RBM48,
RBM4B, RBM5, RBM6, RBM7, RBM8A, RBMS2, RBMS3, RBMX, RBMXL1, RBP5, RBPJ, RBPMS, RBSN, RBX1, RC3H1, RC3H2, RCAN1, RCAN3, RCBTB2, RCC1, RCC2, RCCD1, RCHY1, RCN1, RCN2
